Gene set: Bladder Diverticulum
Species: Homo sapiens
Database: Enrichr library DisGeNET
Set type: genes associated with a disease
Resource: https://www.disgenet.org

Genes (11):
ATP7A COL3A1 COL5A1 EFEMP2 ELN FBLN5 LTBP4 MLXIPL PLOD1 SALL4 TP63
